Disease: Crohn's disease
Species: Drosophila melanogaster
Database: Alliance of Genome Resources disease annotations
Description: An intestinal disease that involves inflammation located in intestine.
Identifier: DOID:8778
Synonyms: Crohn's disease of colon; Crohn's disease of large bowel; Crohn's enteritis; Crohn disease; Crohns disease; granulomatous colitis
Parent terms: is a inflammatory bowel disease
Child terms with annotated genes: ileitis (20)
Evidence codes: IEA electronic annotation

Associated genes (69):
- Alp1 (Alkaline phosphatase 1): marker via orthology, IEA based on ALPI (Hsa)
- Alp10 (Alkaline phosphatase 10): marker via orthology, IEA based on ALPI (Hsa)
- Alp11 (Alkaline phosphatase 11): marker via orthology, IEA based on ALPI (Hsa)
- Alp12 (Alkaline phosphatase 12): marker via orthology, IEA based on ALPI (Hsa)
- Alp2 (Alkaline phosphatase 2): marker via orthology, IEA based on ALPI (Hsa)
- Alp4 (Alkaline phosphatase 4): marker via orthology, IEA based on ALPI (Hsa)
- Alp5 (Alkaline phosphatase 5): marker via orthology, IEA based on ALPI (Hsa)
- Alp6 (Alkaline phosphatase 6): marker via orthology, IEA based on ALPI (Hsa)
- Alp7 (Alkaline phosphatase 7): marker via orthology, IEA based on ALPI (Hsa)
- Alp8 (Alkaline phosphatase 8): marker via orthology, IEA based on ALPI (Hsa)
- Alp9 (Alkaline phosphatase 9): marker via orthology, IEA based on ALPI (Hsa)
- bnl (branchless): marker via orthology, IEA based on FGF7 (Hsa)
- CG10226 (uncharacterized protein): implicated via orthology, IEA based on ABCB1 (Hsa)
- CG34355 (uncharacterized protein): marker via orthology, IEA based on THBD (Hsa)
- CG4630 (uncharacterized protein): implicated via orthology, IEA based on SLC22A5 (Hsa)
- CG7458 (uncharacterized protein): implicated via orthology, IEA based on SLC22A5 (Hsa)
- Cyp6a13 (Cytochrome P450 6a13): marker via orthology, IEA based on CYP3A5 (Hsa)
- Cyp6a14 (Cytochrome P450 6a14): marker via orthology, IEA based on CYP3A5 (Hsa)
- Cyp6a16 (Cytochrome P450 6a16): marker via orthology, IEA based on CYP3A5 (Hsa)
- Cyp6a17 (Cytochrome P450 6a17): marker via orthology, IEA based on CYP3A5 (Hsa)
- Cyp6a18 (Cytochrome P450 6a18): marker via orthology, IEA based on CYP3A5 (Hsa)
- Cyp6a19 (Cytochrome P450 6a19): marker via orthology, IEA based on CYP3A5 (Hsa)
- Cyp6a20 (Cytochrome P450 6a20): marker via orthology, IEA based on CYP3A5 (Hsa)
- Cyp6a23 (Cytochrome P450 6a23): marker via orthology, IEA based on CYP3A5 (Hsa)
- Cyp6a8 (Cytochrome P450 6a8): marker via orthology, IEA based on CYP3A5 (Hsa)
- Cyp6a9 (Cytochrome P450 6a9): marker via orthology, IEA based on CYP3A5 (Hsa)
- Cyp6d2 (Cytochrome P450 6d2): marker via orthology, IEA based on CYP3A5 (Hsa)
- Cyp6d4 (Cytochrome P450 6d4): marker via orthology, IEA based on CYP3A5 (Hsa)
- Cyp6g1 (Cytochrome P450 6g1): marker via orthology, IEA based on CYP3A5 (Hsa)
- Cyp6g2 (Cytochrome P450 6g2): marker via orthology, IEA based on CYP3A5 (Hsa)
- Cyp6v1 (Cytochrome P450 6v1): marker via orthology, IEA based on CYP3A5 (Hsa)
- Cyp6w1 (Cytochrome P450 6w1): marker via orthology, IEA based on CYP3A5 (Hsa)
- Cyp9b1 (Cytochrome P450 9b1): marker via orthology, IEA based on CYP3A5 (Hsa)
- Cyp9b2 (Cytochrome P450 9b2): marker via orthology, IEA based on CYP3A5 (Hsa)
- Cyp9c1 (Cytochrome P450 9c1): marker via orthology, IEA based on CYP3A5 (Hsa)
- Cyp9f2 (Cytochrome P450 9f2): marker via orthology, IEA based on CYP3A5 (Hsa)
- Cyp9f3 (Cytochrome P450 9f3): marker via orthology, IEA based on CYP3A5 (Hsa)
- Cyp9h1 (Cytochrome P450 9h1): marker via orthology, IEA based on CYP3A5 (Hsa)
- Duox (Dual oxidase): marker via orthology, IEA based on DUOX2 (Hsa)
- fab1 (fab1 kinase): implicated via orthology, IEA based on Pikfyve (Mmu)
- Gpxl (Glutathione peroxidase-like): marker via orthology, IEA based on GPX1 (Hsa)
- GstT1 (Glutathione S transferase T1): implicated via orthology, IEA based on GSTT1 (Hsa)
- GstT2 (Glutathione S transferase T2): implicated via orthology, IEA based on GSTT1 (Hsa)
- GstT3 (Glutathione S transferase T3): implicated via orthology, IEA based on GSTT1 (Hsa)
- GstT4 (Glutathione S transferase T4): implicated via orthology, IEA based on GSTT1 (Hsa)
- hop (hopscotch): implicated via orthology, IEA based on JAK2 (Hsa)
- knk (knickkopf): marker via orthology, IEA based on THBD (Hsa)
- Mdr49 (Multi drug resistance 49): implicated via orthology, IEA based on ABCB1 (Hsa)
- Mdr50 (Multi drug resistance 50): implicated via orthology, IEA based on ABCB1 (Hsa)
- Mdr65 (Multi drug resistance 65): implicated via orthology, IEA based on ABCB1 (Hsa)
- Mvl (Malvolio): implicated via orthology, IEA based on SLC11A1 (Hsa)
- Nach (nach): marker via orthology, IEA based on Scnn1b (Rno)
- nAChRalpha5 (nicotinic Acetylcholine Receptor alpha5): marker via orthology, IEA based on CHRNA7 (Hsa)
- nAChRalpha6 (nicotinic Acetylcholine Receptor alpha6): marker via orthology, IEA based on CHRNA7 (Hsa)
- nAChRalpha7 (nicotinic Acetylcholine Receptor alpha7): marker via orthology, IEA based on CHRNA7 (Hsa)
- Orct (Organic cation transporter): implicated via orthology, IEA based on SLC22A5 (Hsa)
- phu (phurba tashi): marker via orthology, IEA based on ALPI (Hsa)
- polybromo (polybromo): marker via orthology, IEA based on PBRM1 (Hsa)
- ppk (pickpocket): marker via orthology, IEA based on Scnn1b (Rno)
- ppk12 (pickpocket 12): marker via orthology, IEA based on Scnn1b (Rno)
- ppk16 (pickpocket 16): marker via orthology, IEA based on Scnn1b (Rno)
- ppk28 (pickpocket 28): marker via orthology, IEA based on Scnn1b (Rno)
- ppk8 (pickpocket 8): marker via orthology, IEA based on Scnn1b (Rno)
- Pvr (PDGF- and VEGF-receptor related): marker via orthology, IEA based on KDR (Hsa)
- SLC22A (SLC22A family member): implicated via orthology, IEA based on SLC22A5 (Hsa)
- Tg (Transglutaminase): marker via orthology, IEA based on F13A1 (Hsa)
- Ugt302K1 (UDP-glycosyltransferase family 302 member K1): implicated via orthology, IEA based on UGT1A1 (Hsa)
- Ugt35C1 (UDP-glycosyltransferase family 35 member C1): implicated via orthology, IEA based on UGT1A1 (Hsa)
- Ugt49B2 (UDP-glycosyltransferase family 49 member B2): implicated via orthology, IEA based on UGT1A1 (Hsa)

Further genes annotated to more specific terms (20):
- Spn88Eb (Serpin 88Eb)
- Spn55B (Serpin 55B)
- Spn28Db (Serpin 28Db)
- Spn88Ea (Serpin 88Ea)
- Spn27A (Serpin 27A)
- Spn38F (Serpin 38F)
- Spn28Da (Serpin 28Da)
- Tl (Toll)
- Spn43Aa (Serpin 43Aa)
- Spn47C (Serpin 47C)
- Spn31A (Serpin 31A)
- Spn53F (Serpin 53F)
- nec (necrotic)
- Spn28Dc (Serpin 28Dc)
- Spn28F (Serpin 28F)
- Toll-9 (Toll-9)
- Tehao (tehao)
- Spn42Dd (Serpin 42Dd)
- Spn28B (Serpin 28B)
- Tollo (tollo)
